Organism: Homo sapiens
Source: Enrichr library ENCODE TF ChIP-seq 2015 (part 2 of 2)
Set type: target genes near binding peaks of a transcription factor in ChIP experiments
Resource: http://genome.ucsc.edu/ENCODE/downloads.html

Genes, continued:
MIR1539, MIR181A2HG, MIR184, MIR21, MIR2110, MIR22, MIR3160-1, MIR3175, MIR3178, MIR3193, MIR320A, MIR34A, MIR3615, MIR3676, MIR3678, MIR3917, MIR3928, MIR3936HG, MIR423, MIR4252, MIR4258, MIR4453HG, MIR4492, MIR4515, MIR4530,
MIR4674, MIR4690, MIR4706, MIR4707, MIR4757, MIR484, MIR550A2, MIR596, MIR718, MIRLET7BHG, MISO1, MITF, MKNK1, MKRN1, MKRN2, MKS1, MLC1, MLF1, MMAA, MMAB, MMACHC, MMADHC, MMP17, MMS19, MMS22L,
MMUT, MNAT1, MNS1, MNT, MNX1-AS1, MOB3A, MOCS2, MOGS, MOK, MON1A, MON2, MORC1, MORN1, MPHOSPH10, MPP3, MPV17, MPZL3, MR1, MRE11, MRFAP1L1, MRM2, MRM3, MRNIP, MRPL10, MRPL12,
MRPL15, MRPL17, MRPL19, MRPL20, MRPL23, MRPL27, MRPL28, MRPL3, MRPL30, MRPL34, MRPL35, MRPL37, MRPL38, MRPL39, MRPL44, MRPL45, MRPL45P2, MRPL50, MRPL52, MRPL9, MRPS11, MRPS14, MRPS15, MRPS18A, MRPS24,
MRPS25, MRPS27, MRPS31, MRPS33, MRPS6, MRPS9, MRS2, MRTFA, MRTFB, MRTO4, MS4A3, MSANTD4, MSMO1, MSX1, MTERF4, MTF2, MTFR1, MTFR1L, MTHFSD, MTMR1, MTMR10, MTMR6, MTPN, MTRF1, MTRR,
MTX1, MUC4, MUL1, MUS81, MVD, MXI1, MYADM, MYH14, MYH7B, MYL4, MYO18A, MYO1F, MYO5A, MYO7A, MYOT, MYSM1, MZT2B, N4BP2, NAA11, NAA16, NAA25, NABP1, NABP2, NACC2, NADK2,
NAF1, NAGLU, NAPB, NARS1, NASP, NAT10, NAT8B, NBEAL2, NBPF3, NCAM1, NCAPG, NCAPH2, NCBP1, NCBP3, NCKIPSD, NCOA2, NCOA3, NCOR1, NCR1, NCSTN, NDC80, NDE1, NDFIP1, NDOR1, NDUFA1,
NDUFA11, NDUFA2, NDUFA3, NDUFA5, NDUFA7, NDUFA8, NDUFAF1, NDUFAF4, NDUFAF6, NDUFAF7, NDUFB11, NDUFB5, NDUFB6, NDUFB7, NDUFB9, NDUFS5, NDUFS8, NEBL, NECAP2, NEDD1, NEDD4, NEK11, NEK5, NELFA, NES,
NEU1, NEUROD4, NF1, NFAT5, NFE2L1, NFKBIA, NFKBIB, NFKBID, NFKBIZ, NFX1, NFYB, NGLY1, NHEJ1, NHERF1, NHLRC3, NHLRC4, NHP2, NIBAN2, NICOL1, NIF3L1, NIFK, NIP7, NIPA1, NIPSNAP3B, NISCH,
NIT1, NKAP, NKAPP1, NKX3-1, NLE1, NLRP12, NLRP14, NMRAL2P, NMU, NNT, NOA1, NOCT, NOL12, NOL3, NOL9, NOP14, NOP53, NOP58, NOPCHAP1, NOS1AP, NPB, NPC2, NPHP1, NPHP3-AS1, NPL,
NPY1R, NQO1, NR1D1, NR1H2, NR2C2AP, NR4A2, NRBP1, NRDC, NRG2, NRN1L, NRSN2, NSA2, NSDHL, NSG2, NSL1, NSMCE1, NSMCE2, NSMF, NSUN3, NSUN5, NSUN6, NT5C2, NT5DC1, NUAK2, NUDCD1,
NUDCD3, NUDT1, NUDT13, NUDT17, NUDT18, NUDT5, NUDT9, NUF2, NUFIP2, NUMA1, NUP107, NUP155, NUP160, NUP188, NUP210, NUP214, NUP43, NUP58, NUP85, NUSAP1, NXN, OAZ1, OCA2, OCIAD1, OCRL,
ODC1, ODF2, OFD1, OGDHL, OGFOD3, OIP5, OIT3, OMA1, OPLAH, OPN3, OR2L13, ORAI3, ORC3, ORC5, ORMDL2, OSBPL5, OSBPL6, OSBPL8, OSER1, OSGEP, OSR2, OST4, OSTC, OSTF1, OSTM1,
OTUD3, OTUD4, OTUD6B, OTULIN, OVCA2, OXSM, P2RX7, P2RY1, P4HA1, P4HTM, PAAF1, PABIR1, PABIR3, PABPC4, PACRGL, PACS1, PACSIN1, PADI2, PADI4, PAGE5, PAGR1, PAK1IP1, PAK6, PALS2, PAM16,
PANK1, PANK4, PANX1, PAQR3, PAQR4, PARD6B, PARK7, PARL, PARP15, PARP16, PARP3, PBDC1, PBRM1, PBX4, PC, PCBD2, PCCA, PCDHB13, PCDHB5, PCED1A, PCGF6, PCIF1, PCK2, PCLAF, PCMTD1,
PCNA-AS1, PCNP, PCNT, PCNX1, PCNX2, PCOLCE, PCSK4, PCSK5, PCSK9, PCTP, PCYT1A, PCYT1B, PDCD1, PDCD2, PDCD2L, PDCD5, PDCL, PDCL2, PDE12, PDE4DIP, PDE8A, PDIA4, PDK3, PDP2, PDRG1,
PDS5A, PDSS2, PDXK, PDZD11, PDZD7, PDZD9, PECR, PEF1, PES1, PEX11G, PEX14, PEX6, PFAS, PFDN2, PFDN4, PFDN5, PFKFB2, PFKFB4, PGAP2, PGAP4, PGBD4, PGRMC1, PGS1, PHB2, PHC3,
PHETA1, PHF14, PHF20, PHKG1, PHOSPHO2, PHOSPHO2-KLHL23, PHYH, PHYKPL, PIAS3, PIAS4, PIBF1, PICSAR, PIGC, PIGF, PIGG, PIGK, PIGL, PIGQ, PIGT, PIGX, PIGY, PIGZ, PIH1D1, PIH1D2, PIK3AP1,
PIK3C3, PIK3CG, PIK3IP1, PIK3R3, PIKFYVE, PIP4K2A, PIP4K2C, PISD, PITPNC1, PJA1, PKD2L2, PKLR, PKM, PKN3, PKNOX1, PKNOX2, PKP3, PLA2G15, PLA2G3, PLAAT1, PLAGL2, PLBD2, PLCXD2, PLD1, PLD3,
PLD6, PLEKHA4, PLEKHA6, PLEKHA8, PLEKHF1, PLEKHF2, PLEKHG4, PLEKHH2, PLK4, PLOD3, PLPP6, PLPP7, PLPPR2, PLRG1, PLSCR4, PMEL, PMPCB, PMS1, PMS2P3, PNKP, PNMA8A, PNN, PNPT1, PNRC1, PNRC2,
POC1B, POC1B-GALNT4, POFUT3, POGLUT1, POGLUT2, POGZ, POLA2, POLD2, POLD3, POLDIP2, POLK, POLL, POLQ, POLR1A, POLR1C, POLR1E, POLR1F, POLR2C, POLR2D, POLR2F, POLR2H, POLR2J, POLR2J3, POLR2K, POLR3D,
POLR3H, POLR3K, POMGNT2, POMP, POMT1, POMT2, PON2, POP1, POP5, POR, PPA2, PPARGC1B, PPAT, PPFIBP1, PPIB, PPIE, PPIH, PPIL1, PPM1F, PPM1K, PPM1L, PPM1M, PPP1CA, PPP1R14A, PPP1R15A,
PPP1R15B, PPP1R21, PPP1R3B, PPP2CA, PPP2CB, PPP2R3A, PPP4R3A, PPP5C, PPP6C, PPT1, PPWD1, PRADC1, PRDM1, PRDX2, PRDX4, PRECSIT, PRELID3A, PREPL, PRG2, PRIM1, PRIM2, PRKAA1, PRKAG1, PRKCSH, PRKD1,
PRKN, PRKRIP1, PRMT1, PRMT2IP, PRMT7, PRORP, PRORSD1P, PROSER2, PROSER3, PRPF18, PRPF19, PRPF40B, PRPF6, PRPF8, PRPS1, PRPS2, PRPSAP1, PRR11, PRR14L, PRRC2C, PRSS16, PRSS41, PRSS8, PRXL2B, PRXL2C,
PSCA, PSD4, PSMA2, PSMA7, PSMB4, PSMC3, PSMC3IP, PSMD12, PSMD4, PSMD9, PSME1, PSPC1, PTBP1, PTCD3, PTDSS2, PTENP1, PTGER1, PTGER4, PTGFRN, PTPN6, PTPN9, PTPRJ, PTPRN2, PURA, PURPL,
PUS3, PVR, PWP1, PXK, PYCR2, PYGB, QKI, QPCTL, QRFP, QRSL1, QTRT2, R3HCC1, RAB11FIP2, RAB11FIP5, RAB20, RAB38, RAB3B, RAB3GAP1, RAB3GAP2, RAB3IP, RAB4A, RAB5C, RAB6A, RABEPK, RABGAP1,
RABGGTB, RABL2A, RAD18, RAD51AP1, RAD51AP2, RAD51B, RAD51C, RAD51D, RAD52, RAD54B, RAD54L, RAD9B, RADIL, RAET1K, RAF1, RALY, RANBP2, RANGAP1, RANGRF, RARS2, RASA1, RASAL2, RASGEF1B, RASGRP1, RASGRP4,
RBAK, RBAK-RBAKDN, RBBP9, RBFA, RBM10, RBM12, RBM15B, RBM19, RBM23, RBM27, RBM3, RBM33, RBM45, RBM4B, RBMX2, RBPJ, RBSN, RCBTB1, RCE1, RDH13, RDM1, RECK, RECQL, REEP5, REL,
RELCH, RELT, REPS1, RERG, RETREG3, REV3L, RFC4, RFC5, RFESD, RFPL4B, RFX2, RFX3, RFX5, RGS10, RGS14, RGS16, RHAG, RHBDD1, RHBDD2, RHBDD3, RHOB, RHOV, RHPN1-AS1, RIDA, RIGI,
RILPL2, RING1, RINL, RIT1, RLF, RLN3, RMC1, RMI1, RMND5A, RMND5B, RMRP, RNASE1, RND1, RNF10, RNF103, RNF113A, RNF125, RNF130, RNF141, RNF144A, RNF149, RNF166, RNF169, RNF185, RNF187,
RNF216, RNF216P1, RNF25, RNF4, RNF8, RNU11, RNU4ATAC, ROGDI, RPA2, RPAP1, RPE, RPF2, RPL10, RPL11, RPL12, RPL13, RPL14, RPL19, RPL24, RPL26L1, RPL29, RPL32, RPL34, RPL36, RPL36AL,
RPL37A, RPL38, RPL7L1, RPLP0, RPP14, RPP30, RPP38-DT, RPP40, RPRD2, RPS10, RPS10-NUDT3, RPS13, RPS19, RPS20, RPS24, RPS26, RPS27, RPS3A, RPS4X, RPS6KA4, RPS6KA5, RPS6KB2, RPS6KC1, RPSA, RPSA2,
RRAGA, RRAGB, RRP12, RRS1, RSAD1, RSBN1, RSBN1L, RSF1, RSPRY1, RSRC2, RSU1, RTBDN, RTEL1, RTEL1-TNFRSF6B, RTL8A, RTL8C, RTL9, RUFY1, RUFY4, RUNDC3A, RWDD2A, S100PBP, S1PR1, SAAL1, SAC3D1,
SACK1D, SACK1G, SAMD14, SAMD15, SAMD4A, SAMSN1, SAMTOR, SAP30BP, SARNP, SART3, SASS6, SAV1, SBDS, SBDSP1, SC5D, SCAF11, SCAMP3, SCAP, SCARB2, SCARNA13, SCARNA17, SCFD2, SCML1, SCML2, SCO1,
SCP2, SCRN1, SCRN2, SCRN3, SCUBE1, SDC1, SDF2, SDF4, SDHAF2, SDHAF4, SDR42E1, SDSL, SEC13, SEC16A, SEC22A, SEC22B, SEC24C, SEC61G, SEC62, SECISBP2, SECISBP2L, SELENBP1, SELENOO, SELENOW, SEMA4A,
SEMA4B, SEMA4F, SEMA7A, SENP2, SENP6, SEPSECS, SEPTIN11, SEPTIN6, SERF2-C15ORF63, SERHL2, SERINC3, SERPINB1, SERPINB9, SERPINF1, SERTM2, SETD1A, SETD4, SETD6, SEZ6, SF3A1, SF3A2, SF3A3, SF3B2, SF3B3, SF3B5,
SFPQ, SFXN1, SGCE, SGIP1, SGO1, SGPL1, SH2B2, SH2D1B, SH2D3A, SH2D3C, SH3BGR, SH3BGRL2, SH3BGRL3, SH3GLB1, SH3KBP1, SHC1, SHCBP1, SHOX2, SHPRH, SHQ1, SIGLEC12, SIGLEC17P, SIN3A, SINHCAF, SIPA1L3,
SIRAL2, SIRT2, SIRT4, SKA1, SKIC8, SKP1, SLAIN2, SLC10A7, SLC12A4, SLC16A9, SLC17A5, SLC19A2, SLC1A5, SLC25A17, SLC25A19, SLC25A23, SLC25A3, SLC25A43, SLC25A44, SLC25A46, SLC26A2, SLC27A2, SLC27A6, SLC2A10, SLC2A12,
SLC2A3, SLC2A4RG, SLC30A5, SLC35A4, SLC35B4, SLC35F5, SLC35F6, SLC35G1, SLC37A4, SLC38A2, SLC38A7, SLC38A9, SLC39A11, SLC39A9, SLC3A2, SLC40A1, SLC43A2, SLC46A1, SLC48A1, SLC50A1, SLC5A3, SLC5A5, SLC5A6, SLC60A2, SLC61A1,
SLC66A3, SLC68A1, SLC7A5, SLC7A6OS, SLC9A3-OT1, SLC9A7P1, SLC9B1, SLF1, SLIRP, SMAD4, SMAD6, SMAD9, SMAGP, SMAP1, SMAP2, SMARCA2, SMARCC1, SMARCD2, SMARCE1, SMC2, SMC5, SMG8, SMIM12, SMIM26, SMIM8,
SMPDL3B, SMS, SMUG1, SMYD3, SMYD5, SNAI2, SNAPC1, SNAPIN, SNAR-G2, SND1, SNHG10, SNHG11, SNHG12, SNHG15, SNHG29, SNHG32, SNHG6, SNHG7, SNHG8, SNHG9, SNORA17A, SNORA31, SNORA57, SNORD111B, SNORD1C,
SNORD25, SNORD46, SNORD4A, SNORD59B, SNRNP27, SNRNP35, SNRNP40, SNRNP48, SNRNP70, SNRPB, SNRPD1, SNRPF, SNU13, SNW1, SNX15, SNX19, SNX24, SNX5, SOAT1, SOCS3, SOX13, SP140L, SPAG16, SPAG7, SPAG8,
SPATA13, SPATA2L, SPATA33, SPATA4, SPATA7, SPC25, SPCS1, SPCS3, SPDEF, SPI1, SPINK4, SPO11, SPOCD1, SPOCK1, SPP1, SPPL2B, SPRED1, SPRED2, SPRING1, SPRTN, SPRY1, SPRYD3, SPRYD4, SPTAN1, SPTLC2,
SRCAP, SRD5A1, SRF, SRGN, SRP14, SRP72, SRP9, SRRM3, SRSF1, SRSF3, SRSF5, SRSF6, SS18, SS18L1, SS18L2, SSB, SSBP1, SSC4D, SSMEM1, SSR1, SSR2, SSR3, ST20-MTHFS, ST3GAL5, ST7L,
ST8SIA4, STAG2, STAG3L4, STAM, STARD3, STARD3NL, STARD4, STARD5, STARD8, STARD9, STAT2, STAU2, STBD1, STEAP1B, STEEP1, STH, STIP1, STK26, STK36, STKLD1, STMN3, STOM, STOML1, STRAP, STX10,
STX11, STX12, STX8, STXBP5L, STYX, STYXL1, SUCLG1, SUGT1P1, SUMO1P1, SUMO2, SUMO3, SUN1, SUPT16H, SURF1, SURF2, SURF4, SURF6, SUSD1, SUSD4, SWI5, SYAP1, SYCP2L, SYDE2, SYNGAP1, SYNJ2BP,
SYNJ2BP-COX16, SYP, SYS1-DBNDD2, SYT11, SYTL1, TAB1, TAC3, TACC3, TAF1, TAF10, TAF11, TAF2, TAF4B, TAFAZZIN, TALDO1, TARS1, TASOR2, TATDN1, TATDN2, TATDN3, TBC1D14, TBC1D22A, TBC1D23, TBC1D25, TBC1D32,
TBC1D5, TBCA, TBCCD1, TBCD, TBX1, TCEA1, TCEAL8, TCEAL9, TCF25, TCF7L2, TCHP, TCN1, TCOF1, TCTA, TCTN1, TCTN2, TCTN3, TDP2, TECPR1, TEDC1, TEF, TEFM, TENT2, TENT4B, TENT5C,
TEPSIN, TERF2, TES, TESK2, TESMIN, TET1, TET2, TEX11, TEX264, TEX30, TEX9, TFAP4, TFB2M, TFRC, TGDS, TGFB1, TGFB2, TGS1, THADA, THAP2, THAP3, THAP5, THAP8, THAP9, THOC1,
THOC2, THOC5, THRAP3, THSD1P1, THUMPD1, TIA1, TIAL1, TICAM1, TICAM2, TICRR, TIFA, TIMCC, TIMM13, TIMM17A, TIMM29, TIPIN, TJAP1, TK1, TKT, TLCD5, TLR9, TLX1NB, TM4SF19, TM4SF19-DYNLT2B, TM9SF1,
TM9SF4, TMA16, TMBIM1, TMC4, TMCO6, TMED2, TMED7, TMED7-TICAM2, TMEM101, TMEM102, TMEM106B, TMEM106C, TMEM107, TMEM11, TMEM117, TMEM129, TMEM131, TMEM134, TMEM141, TMEM143, TMEM14A, TMEM14C, TMEM161B, TMEM169, TMEM170A,
TMEM185A, TMEM186, TMEM192, TMEM203, TMEM209, TMEM214, TMEM219, TMEM222, TMEM223, TMEM230, TMEM245, TMEM250, TMEM256, TMEM256-PLSCR3, TMEM26, TMEM260, TMEM273, TMEM39B, TMEM41A, TMEM51, TMEM53, TMEM62, TMEM70, TMEM74, TMEM86A,
TMEM87A, TMEM8B, TMF1, TMT1A, TMTC3, TMX1, TMX4, TNFAIP8, TNFRSF10A, TNFRSF10A-DT, TNFRSF10B, TNFRSF1A, TNIP2, TNK1, TNS2, TOB2P1, TOGARAM1, TOLLIP, TOMM20L, TOMM22, TOMM70, TOP1MT, TOP3A, TOP3B, TOP6BL,
TOPORS, TOR1AIP2, TOR1B, TP53, TP53I11, TP53TG1, TPD52, TPGS2, TPH2, TPPP3, TPR, TPT1, TPX2, TRA2A, TRADD, TRAF6, TRAIP, TRAK2, TRAM1, TRAPPC12, TRAPPC13, TRAPPC2L, TRAPPC4, TRAPPC6B, TRIM21,
TRIM32, TRIM33, TRIM55, TRIM56, TRIM6-TRIM34, TRIM68, TRIOBP, TRIP11, TRIP13, TRIP4, TRIP6, TRIR, TRIT1, TRMT10C, TRMT2A, TRMT61B, TRNP1, TRPA1, TRPC2, TRPM4, TRPM7, TRPS1, TRPT1, TRPV3, TRUB1,
TSACC, TSC1, TSC22D3, TSC22D4, TSFM, TSLIG2, TSLIG3C, TSPAN15, TSPYL2, TST, TTBK1, TTC1, TTC14, TTC16, TTC17, TTC27, TTC31, TTC32, TTC39B, TTC9B, TTC9C, TTF1, TTLL1, TTLL6, TTLL7,
TUBA1A, TUBA1C, TUBAL3, TUBB1, TUBB2A, TUBB4B, TUBGCP3, TUT7, TVP23B, TXLNA, TXLNG, TXNDC9, TXNL1, TXNRD1, TYMSOS, TYW1B, TYW2, TYW5, U2AF2, UAP1L1, UBA2, UBA3, UBA5, UBA6-DT, UBA7,
UBALD1, UBASH3A, UBE2A, UBE2B, UBE2D4, UBE2E3, UBE2J1, UBE2K, UBE2L6, UBE2N, UBE2S, UBE2T, UBE2V1, UBE4A, UBL3, UBLCP1, UBOX5, UBQLN2, UBR2, UBR3, UBR4, UBR7, UBXN1, UBXN4, UBXN7,
UBXN8, UCHL3, UCHL5, UCK1, UFM1, UFSP2, UGGT1, UHRF1, ULBP2, ULK1, UMPS, UNC50, UNC5B, UPF1, UPF3B, URB2, URGCP, URGCP-MRPS24, USE1, USF3, USP11, USP15, USP19, USP2, USP22,
USP30, USP33, USP39, USP45, USP48, USP5, USP51, USP8, USPL1, UTP14A, UTP18, UTP3, UTP6, VAC14, VAMP2, VAMP3, VAPB, VASN, VASP, VAT1, VAX2, VEZT, VGF, VHL, VIPAS39,
VMA12, VMA22, VMO1, VPS13B, VPS25, VPS28, VPS33A, VPS35L, VPS37B, VPS4A, VPS4B, VPS50, VPS53, VPS9D1, VRK1, VRK3, VSIG10, VSIR, VTA1, VTI1B, VTRNA1-2, VWA1, WAC, WASHC2C, WASHC4,
WASHC5, WBP11, WDFY1, WDFY3-AS2, WDR1, WDR12, WDR18, WDR24, WDR26, WDR27, WDR31, WDR35, WDR53, WDR55, WDR7, WDR70, WDR82, WDR83, WDR83OS, WDR89, WDR97, WDTC1, WFDC3, WFS1, WRAP53,
WRAP73, WTAP, WWP2, XAB2, XIAP, XK, XPC, XPNPEP1, XPNPEP3, XPO1, XPO4, XPO7, XRCC1, XRCC5, XRN1, XRN2, XRRA1, YAE1, YBEY, YIF1B, YIPF4, YIPF5, YKT6, YLPM1, YPEL4,
YTHDC1, YTHDC2, YTHDF3, YWHAB, YWHAH, YWHAH-AS1, YWHAZ, ZBBX, ZBED5, ZBED8L, ZBTB11, ZBTB3, ZBTB35, ZBTB44, ZBTB49, ZC3H12A, ZC3H13, ZC3H14, ZC3H18, ZC3HC1, ZC4H2, ZCCHC8, ZDBF2, ZDHHC6, ZEB2,
ZFAT, ZFC3H1, ZFHX2, ZFP36, ZFP36L1, ZFP69B, ZFR, ZFYVE1, ZFYVE27, ZFYVE9, ZHX1-C8orf76, ZMIZ1, ZMPSTE24, ZMYM4, ZMYM5, ZMYND8, ZNF107, ZNF121, ZNF146, ZNF148, ZNF17, ZNF174, ZNF177, ZNF180, ZNF195,
ZNF202, ZNF204P, ZNF211, ZNF215, ZNF22-AS1, ZNF221, ZNF224, ZNF225, ZNF23, ZNF230, ZNF233, ZNF24, ZNF248, ZNF25, ZNF254, ZNF266, ZNF274, ZNF276, ZNF280A, ZNF280D, ZNF285, ZNF286A, ZNF300, ZNF317, ZNF319,
ZNF333, ZNF337, ZNF343, ZNF354A, ZNF354B, ZNF367, ZNF37A, ZNF384, ZNF391, ZNF394, ZNF398, ZNF408, ZNF426, ZNF43, ZNF441, ZNF449, ZNF460, ZNF461, ZNF468, ZNF473, ZNF474, ZNF48, ZNF480, ZNF484, ZNF485,
ZNF486, ZNF488, ZNF490, ZNF502, ZNF507, ZNF510, ZNF519, ZNF521, ZNF525, ZNF530, ZNF546, ZNF552, ZNF554, ZNF562, ZNF564, ZNF571, ZNF572, ZNF573, ZNF582, ZNF585A, ZNF585B, ZNF586, ZNF587, ZNF589, ZNF593,
ZNF599, ZNF600, ZNF620, ZNF627, ZNF653, ZNF671, ZNF674, ZNF681, ZNF684, ZNF69, ZNF700, ZNF703, ZNF709, ZNF714, ZNF747, ZNF766, ZNF770, ZNF777, ZNF780B, ZNF781, ZNF783, ZNF784, ZNF788P, ZNF789, ZNF79,
ZNF799, ZNF804B, ZNF813, ZNF816, ZNF816-ZNF321P, ZNF83, ZNF837, ZNF841, ZNF844, ZNF845, ZNF846, ZNF883, ZNF92, ZNF93, ZNHIT2, ZNHIT6, ZSCAN12, ZSCAN2, ZSCAN21, ZSCAN23, ZSCAN32, ZSCAN9, ZSWIM3, ZSWIM6, ZW10,
ZWILCH

Gene list: RCOR1 K562 hg19
